Organism: Mus musculus
Source: Gene Ontology annotations
Aspect: biological process
Evidence codes: IDA direct assay; IMP mutant phenotype

Genes annotated directly (2):
- Nrxn1 (neurexin I): involved in, IDA PMID:15620359
- Shank3 (SH3 and multiple ankyrin repeat domains 3): involved in, IMP PMID:21558424

GO term: guanylate kinase-associated protein clustering
The clustering process in which guanylate kinase-associated proteins (GKAPs) are localized to distinct domains in the cell membrane. GKAP facilitates assembly of the post synaptic density of neurons.
Identifier: GO:0097117
Synonyms: GKAP clustering
Parent terms: is a protein localization to membrane; part of postsynaptic membrane organization
